Organism: Homo sapiens
Source: Enrichr library PhenGenI Association 2021
Set type: genes mapped to variants associated with a trait
Resource: https://www.ncbi.nlm.nih.gov/gap/phegeni

Genes (24):
MIR4457, HPGDS, PITX1, BAK1, CENPE, ATF7IP, LINC00690, SLC25A44, UCK2, PRDM14, DMRT1, LIPG, MAD1L1, NDFIP1, SPRY4, RFWD3, DAZL, DDX3P3, RNY4P3, TERT, RPL10P14, MCM3AP, SEPTIN4-AS1, KITLG

Gene set: Testicular Neoplasms
